Inh L5-6 Sst Bean1 (id:329)
Homo sapiens, Enrichr library HuBMAP ASCT plus B augmented w RNAseq Coexpression

Set type: marker genes of a cell type
Resource: https://hubmapconsortium.github.io/ccf-asct-reporter/

Genes (103):
DZIP1, FBXL7, CCDC80, TLN2, DST, FGF14, THBS2, SEMA6D, SFRP1, TENM3, CNTN3, TENM4, FGF1, LAMA4, BGN, LDB2, GFRA1, DGKI, EDIL3, NLGN1, RGS4, POSTN, ANGPTL2, GRIA3, MAP1B,
SEMA5A, LRCH2, PLPPR4, PTPRD, FIBIN, PDGFRA, GPC6, DDR2, THY1, ADGRL4, IGFBP5, NTM, ADAMTS12, TRPC4, FAT4, LMOD1, MPDZ, PRICKLE2, SLIT3, ADGRL2, COL4A1, MMP16, DCLK1, PCDH18, COL11A1,
ADAMTSL1, PABPC5, COL4A2, CHRDL1, COL1A2, FSTL1, PTPRG, CACNA2D1, RUNX1T1, PHLDB1, TRHDE, RBMS3, CDH11, MXRA5, GUCY1A2, PTN, EDNRA, ZFHX4, CSRNP3, DOK5, ANTXR1, NFASC, PAMR1, FAM13C, LAMA2,
PDZRN3, LIFR, SLIT2, TENM2, DENND2A, THSD7B, DKK3, PRRX1, COL5A2, KCNT2, SULF1, COL12A1, COL16A1, SPOCK1, TCEAL7, GJA1, DPYSL3, BMPER, FBN1, ANK2, TMEM47, ITSN1, SGIP1, PCDHGB7, CDR1,
PRKG1, PDE1C, NAV1
